Organism: Mus musculus
Source: MSigDB 2026.2.Mm, Mammalian Phenotype Ontology

Members (280):
Lepr, 1700025G04Rik, Fam53b, Kel, Dym, Trrap, Gcsh, Top2a, Rad18, Clec10a, Mki67, Ctsa, Trim10, Smarcc2, Trf, Elmod1, Kitl, Spi1, Dact2, Ranbp3, Firrm, Adamts18, Atpaf1, Pfdn6, Dkk3,
Kif20a, Klf16, D130043K22Rik, Rcor3, Acsf2, Dpp8, Tmem165, Gm4922, Ampd3, Aspa, Gatad2b, Tomt, Dock9, Ypel3, Mcl1, Irag1, Gramd2b, Pcdh18, Agtrap, Ube2j2, Cpe, Slc38a4, Tex2, Areg, Btbd2,
Cblif, Snx3, Atrn, Anapc13, Son, Nipsnap1, Sox21, Olah, Pcsk2, Pdgfb, Bicra, Dbnl, Irf8, Atp6v1c1, Pigc, Klhl2, Ric1, Zfp804a, Relch, Slc40a1, Rab2a, Rft1, Msn, Klf13, Kcnb1,
Nhlh2, Myo6, Gnpda2, Pnpt1, Nae1, Uck2, Cmpk2, Osm, Kdm3b, Pklr, Tbc1d4, Eif2ak1, Tfr2, Fbxo7, Myo1c, Lmo2, Slc29a1, Ube2i, Ube2e2, Lcn2, Ubl7, Mmaa, Ppp6c, Ppp2r5c, Trappc2l,
Cdk4, Stra6l, Polg, Fam193a, Atp11c, Nfx1, Fgf11, Ces1f, Prpf40a, Nptn, Acbd3, Peds1, Mgst3, Esyt3, Serpina5, Hnrnph1, Itga8, Bscl2, Appl2, Oaz2, Thoc1, Slc44a5, Mgat4b, Tmcc2, Kcnn4,
Arpc4, Kit, Lclat1, Mysm1, Rps12, Spta1, Ldha, Pa2g4, Rai14, Prkdc, Gp1bb, Cdk6, Eps15l1, Xrcc5, Zfp574, Epas1, Csnk1g1, Dnai4, Atp5mk, Defb23, Snai2, Bnip3l, Pak2, Btg1, Itch,
Fate1, Clstn1, Med10, Sacs, Gjb3, Crlf2, Adcy1, Zbtb43, Padi4, Foxo1, Gcgr, Rnf25, Apex2, Kcnk13, Duox2, Dppa1, Satb2, Dnajb14, Xbp1, Epc1, Selenbp1, Gt(ROSA)26Sor, Gdf2, Lin52, Parl,
Ptprz1, Ccnt1, Prkg1, Rhobtb3, Baat, Stoml2, Bbs5, Htr1f, Rgs4, Rnf180, Usp32, Slc7a5, Tex21, Gprc5c, Sf3b1, Trpc2, Vps13b, Exoc6, P3h3, Hk1, Nmnat1, Rab3ip, Csnk2a2, Cfap69, Hcfc2,
Thsd1, Afmid, Kcne1, Brip1, Sox13, Tst, 4933430I17Rik, Foxp3, Btg2, Csnk1g2, Npm1, Fmo1, Sap30, Dcaf10, Ddx6, Nexmif, Gas7, Ranbp10, Mgat2, Enam, Ulk1, Dtx3l, Kctd9, Iqce, Alkbh8,
Iqcj, Syt17, Trmt1, Plcl2, Pde10a, Rnps1, Prmt9, Rhou, Marchf8, Epb41l5, Fancf, Fanca, Fbxl20, Timp3, Bmp7, Sesn1, Rpa1, Pgam5, Rps7, Gpi1, Lyst, Rasa3, Chsy1, Vkorc1l1, Ckb,
Bmp6, Smap1, Itgb3, Phf20l1, Ubxn1, Trmt2a, Gipc3, Cdk5rap2, Ing2, Chn1, Kcnj6, Dse, Rnf43, Btrc, Nt5c3, Bicral, Tpi1, Smarcd2, Aldh3a2, Vezt, Usp38, Zfand6, Stxbp1, Tfap4, Slc4a1,
Trim58, Slfn1, Foxo3, Knstrn, Cav1

Gene set: MP_INCREASED_MEAN_CORPUSCULAR_VOLUME
greater than the average amount of space occupied by each red blood cell, calculated from the hematocrit and red cell count, in erythrocyte indices
Exact source: MP:0002590
